miRNA transcription
Gallus gallus, Gene Ontology annotations

The cellular synthesis of microRNA (miRNA) transcripts. MicroRNA genes are synthesized as primary (pri) miRNA transcripts and subsequently processed to produce the ~22nt miRNAs that function in gene regulation.

Identifier: GO:0061614
Synonyms: microRNA gene transcription; miRNA gene transcription; pri-miRNA transcription by RNA polymerase II; pri-miRNA transcription from RNA polymerase II promoter; primary miRNA gene transcription
Parent terms: is a DNA-templated transcription; is a miRNA metabolic process
Aspect: biological process
Evidence codes: IEA electronic annotation

Genes annotated directly (1):
- DDX17 (DEAD-box helicase 17): involved in, IEA
